Factor: ZNF92 (zinc finger protein 92)
Species: Homo sapiens
Database: ChIP-Atlas target genes
Method: ChIP-seq peaks within 1 kb of the transcription start site, averaged over public experiments; at most 1,000 genes are listed

Genes ranked by mean peak score (1000):
TCTN3, RHBDF1, FXN, DRAM1, MTHFSD, PERP, SMARCC2, PRMT1, ZSCAN25, MXD4, NICOL1, ATP6V0E2, TADA1, SPOCD1, ZNF746, HAGHL, CCDC78, LRRC34, PRKD2, SMYD4, RPA1, SLC25A20, GTF2H4, RAB3IL1, RHOF,
SPHK2, RPL18, PIM3, UQCR11, NOC2L, KLHL17, MKNK2, NELFB, ERCC1, DOCK7, NBEAL2, SH2D5, PNPLA6, NUDT14, NR6A1, DUSP10, GTPBP3, RHBDL1, IQCE, PRKX, MAGI3, ARHGEF16, KAT2B, ZNF839, BCAS4,
ZNF234, NLRX1, SACK1G, SMCO4, ZBED1, DHRSX, POLM, MACROD1, NAE1, KXD1, SNX29, EML1, SLC29A3, ZNF335, TPM4, SCFD1, CRB2, AIFM3, ICAM1, CRK, SH2D2A, NTRK1, ABTB1, CNN2, SLC25A29,
EFR3A, HLA-DPA1, MFNG, PPP1R14B, FSCN1, SYMPK, C19orf25, METTL13, ECH1, UBFD1, EARS2, SEMA3F, OSCAR, NDUFA3, CPNE7, ADA, DOCK6, CLN6, ZNF214, TMEM120A, NLRP14, KIAA0513, CLK3, USP35, KCTD21,
TMEM53, ARMH1, PKN1, CERKL, KLF11, SYNE3, CTSD, LRP8, ARF1, SLC38A10, ADORA2A, TCIRG1, TIGD1, EIF4E2, SLC9A8, ZDHHC3, EXOSC7, EML3, SCUBE1, TMEM126B, SNX19, DLG2, CNNM3, KISS1R, PRDM11,
SAMD11, PRRT3, ARID3A, PEAR1, BTBD9, TADA3, ARPC4-TTLL3, ARPC4, VPS37D, LCTL, UBE2Q1, DRG2, GDF11, HPD, KIF3A, PDGFRB, SRRD, HPS4, NEK6, ZNF2, ZDHHC24, ACTN3, PPEF1, LRRC25, RPL36,
INF2, DENND3, GPN2, SH3GLB2, SETD1A, MELTF, ZDHHC12, TGFB1, TMEM240, GPR78, CMTM8, TTC38, GAL, EVA1B, NT5DC3, TSPAN9, PTK6, CA9, ADAM19, TMEM9, ISOC2, MCC, ATPAF1, KDM4A, ELOVL1,
SPINT2, FBXO11, PARP14, SRXN1, RELB, BEGAIN, EHBP1L1, SREBF1, ZSWIM3, ACOT8, ZNF469, B4GALT4, ARHGEF10L, GRPEL2, B4GALT1, TINAGL1, PIDD1, BBC3, ST6GALNAC6, SPSB1, SEPTIN2, HDLBP, TMC8, TMC6, PLEKHO2,
CDC25B, SAMD4B, ANKRD18B, LOXL4, PACSIN1, SWSAP1, NMRK2, SGTA, SEMA4A, TTC7A, MCFD2, TMUB2, SIRPA, NRG3, ARHGEF3, GAMT, ARAP1, SEMA6B, CTDP1, TTYH2, SBF1, CCDC71, P4HA2, WASF2, SLC35E1,
RFX1, FAM174B, MRPS17, CYP2W1, PHF19, BTG2, SSC5D, WDR25, WARS1, ARHGEF1, VPS35L, SAFB2, SAFB, FGFRL1, TRMT1, SLC35E2B, TAF6, CNPY4, RGS19, OPRL1, HJURP, STK40, KANSL1, APRT, VPS37C,
PGPEP1, RAB4B, GRK6, RABEPK, TRIM26, TMEM69, VCL, PIGBOS1, PIGB, PLCXD2, LZTS3, SIRT1, PID1, NDUFB4, PABIR1, DPP7, GPSM1, ZNF668, SUZ12, METTL14, CRYL1, CNOT8, BHLHE40, ZNF606, CGB8,
TEAD1, FAM220A, OSGIN1, CAPN2, BLVRB, MAP2K3, N4BP2L2, PPP1R7, PASK, B3GAT3, SCN8A, OGFOD1, IQSEC1, CARD11, HIRIP3, SLC6A20, PHLDA2, CYB5B, NANS, CEMIP, CAP1, TFCP2L1, SIRT3, PSMD13, TMEM200B,
PNPLA5, RNF220, PDLIM7, ZC3H14, NRXN3, MTRNR2L2, REX1BD, HPS3, PRKCD, FAM177A1, TKT, FSTL5, ZNF749, CCDC85B, CCDC117, SPATA17, SERINC5, RAPH1, GPATCH2, BAIAP2, PKMYT1, ARAF, TMEM125, PRPSAP1, RBX1,
ATE1, DFFA, AFG3L2, TAGLN, CHST2, VSTM4, SGSM1, NEK9, CSRNP1, CSF1, ZNF24, PAPPA, PKD2L2, TBC1D12, PKP3, AK1, PLCD1, SLC43A1, PSMD9, DDX23, NDUFB10, CRX, CCNI, SPDYE14, SPDYE10,
SPATA2, MBLAC1, CAND2, DHRS13, PLD3, C19orf47, IER5, ZBTB47, HGFAC, TXN, TAF6L, HSPB7, BHMT2, FBLN2, TUB, MAP1S, RNF224, SEPTIN9, TRMT61B, RITA1, DDX54, AHCY, UBE2V1, PEX5, SLC15A3,
FSIP1, POLD4, BRAP, ACAD10, BCL9L, TMEM9B, PLOD1, PLIN3, MED7, SLC60A2, WDR38, PPP1R13L, DENND10, XPO1, TJP3, TMEM37, SHOX2, PC, SEZ6L2, ASPHD1, SELPLG, MRPS15, GADD45B, GRK3, THEMIS2,
SLC4A11, PAK4, CD81, TOGARAM2, CSE1L, NRROS, DEGS2, PRR16, KCNAB2, SYNGR3, LAMTOR1, BTF3L4, RAX2, TSSC4, MTCL2, RASSF10, MVB12A, EEPD1, APC2, VEGFB, SPOCK1, SPC24, PRELID2, ALK, DOLPP1,
CCN5, RGPD2, RGPD1, POFUT1, PLAGL2, GIGYF1, DAND5, PHYH, ANK1, ALOX5, TCOF1, PHYHD1, PCDH1, KRT7, ATG16L1, CASTOR2, TATDN2, TPRA1, PLPPR3, NUAK2, EXOC2, NUCKS1, MT2A, RIN3, PRKAR2B,
OGDHL, MEGF9, BTBD8, TFB1M, PTPRCAP, PPIA, HSPA12A, TCF3, PPP1R1A, NUDT8, KIF13A, ISYNA1, CREB5, C3, TXNRD1, DPP3, SPATA20, SIRT6, FBXO17, APOBEC3B, ANKRD24, ZNF792, MYO18A, MEMO1, CXXC5,
STH, CCDC88C, SH3BP1, CATSPERZ, C11orf86, LITAF, GALNT10, CACTIN, BSPRY, ATIC, SLC39A3, NES, ADAMTSL5, TKFC, MPRIP, DDB1, PPARGC1B, OR4E2, TEDC1, MAP4K2, TMEM59L, PLAUR, NDUFS5, BIK, TMEM200C,
ZNF236, RNF122, TIMM10, SLC16A3, TRAPPC3, TP53RK, TTC4, PCNX1, STK10, RNF40, RILPL1, CFAP119, CAD, SLC35E2A, TUBA1C, SH3PXD2B, NOB1, CLYBL, NDUFA6, FSD1, FOXA3, TESC, LMTK3, LAG3, ACY1,
TMCC2, RPL6, PTPN11, GOLGA3, SYNJ2, LPP, COASY, PTPRA, GFER, ASS1, ADGRG1, MBD4, IFT122, TNFRSF10B, SRPK1, OSM, HSF4, TSC22D4, TMEM38B, MFAP3, FAM114A2, SLC2A6, PRR15, PARP15, CDC42BPG,
SLC7A10, ACVR1, ACTA2, ZP3, ZFAND4, KANK3, ZNF142, PRR29, CACNA1I, BCS1L, STARD4, APBA3, TNPO2, KIF19, ECE1, FBXL19, AMN, RAB8A, MTRNR2L8, MATCAP1, STARD3NL, MROH6, CGB5, CFAP69, A4GALT,
VPS4A, GOT1, FHAD1, CXADR, APPL2, PTGIS, MIDEAS, RGCC, FBXO46, VGLL4, REXO1, EPHB3, KTN1, TRPV4, LOC390877, GTF2F1, EGFL7, ANKRD18A, ADCY1, TMED10, TSC1, NFX1, NEURL2, GFI1B, CTSA,
RIPK1, PDE4A, CLPTM1, STRA6, NIPSNAP1, MRPS5, CYLD, PLD4, CPSF1, RASGRP2, PARVA, NHS, TMPRSS6, PALM, HJV, GAS2L1, FBXO44, FBXO2, DHX16, ADAMTS14, RNF44, MGAT3, CARHSP1, SOCS1, OCIAD2,
BSN, SH3BP2, SDK1, RIN1, RALGAPB, MLF2, QPCT, PROSER2, GINS1, SLC60A1, SDC4, RHOBTB2, PHF23, HMCN2, EVA1C, MECR, CLTB, PUS10, PEX13, EBF3, SLC22A7, SIPA1L3, FZD4, SPRYD7, PTPN1,
PLK5, TIPE1, FLRT3, C1QTNF5, TRAPPC10, FAM193A, TRAPPC9, TEDC2, NEK7, LGALS1, SLC2A1, GFPT2, MRTFB, SLC66A3, SARS2, RARS1, MYO5A, MRPS12, TRIM59, RIN2, RARB, KLF16, FAM120B, COA3, CNTD1,
NR4A1, SNAP23, RABGGTA, TRIM35, TLCD4-RWDD3, TLCD4, PTK2B, AVPI1, ALDH3B1, VSTM2L, VASN, EIPR1, ATG4D, TTLL12, CRYM, RDH13, ARHGAP40, SLC6A12, PPP5D1P, EFNA4, CALM3, SCAND3, OSBP2, NXPH3, IRF2BP1,
FKBP1A, MLEC, ESAM, TBCB, PELI1, CDH4, PPP1R9A, PPM1H, GPAM, DHRS3, CTF1, SYS1, SEMA4F, PITPNA, MOB3C, CSF2, WIPF2, MYL6B, GSE1, STXBP5L, LST1, GALE, MKRN2, RASGEF1C, PLEKHG2,
PACSIN3, ZNF141, TRPM6, R3HCC1L, OCEL1, HPS1, CMTM3, SGK3, PDE4B, SH3GL3, KIAA1755, ABCA7, BCL11B, AARS2, TNFRSF18, PRR22, KCNMA1, APBB2, SLC44A1, AKT1, TMEM161A, NEBL, INPP5B, ACTR3B, ZBTB22,
PTK2, COL16A1, PPP4R1, PKD1, STX3, SMARCE1, NSD3, MMP17, CDC5L, TCEA2, SEPTIN6, PMVK, GCNT2, CUTC, COX15, SEMA4B, NFIC, RGR, PEX26, LDLRAP1, CAPS2, TMEM87A, SLC1A5, GANC, TRPM1,
TRIB3, TRAF1, TECPR2, SUCLA2, CINP, TMEM181, NATD1, CELSR1, OPA3, MRI1, SPOUT1, MTRNR2L9, CLPP, SLC8A1, NEDD1, DNPH1, CCDC136, RHBG, NIPAL4, GATA2, SLC12A4, RARG, ISM1, YIF1B, CHDH,
CDK19, UTP6, GDPD3, TTLL5, ERG28, VAMP5, HEXIM1, CRYBG1, CBFA2T2, YARS2, CST6, ATP8B3, ATP5F1D, ZDHHC16, WNT4, PHETA2, FBLN1, EXOSC1, DEPP1, CFAP45, TUFM, TBX6, SH2B1, CPT2, BTBD6,
BRF1, RASA4B, RAB35, KANK2, GPRIN1, ARL5A, CAMK1, SH3KBP1, MMP2, LOC388282, NXNL1, MTF1, LIMS1, KLC3, WDR74, SYDE2, SERPINA1, HIPK4, GNB5, UTP11, RGL2, CTDSP1, C1orf21, PBLD, MAPRE1,
KATNIP, HNRNPH3, GTF3C1, WHRN, TEFM, RASL12, GRIN3B, SUSD3, PLEKHB1, MTFP1, ARHGAP45, ANAPC15, ADM5, TYK2, TENT4B, LGR6, EPS8L1, CEP78, ADAP2, CYSTM1, HAPSTR1, TOP6BL, TMEM229B, TMEM151A, DIAPH2,
DCAKD, CYB5R3, C1QTNF8, DPM2, ZNF395, LRG1, CES3, BPIFB3, STRADA, PCDH12, CCDC22, TTC28, PELI3, TICRR, NDUFV2, KCND1, DDX46, CORO1B, ADGRG6, ROBO4, PCBP3, CPVL, COLGALT1, CHN2, CEBPB,
C1QTNF6, SPACA6, RPS6KL1, PLEKHG1, CGB3, TMEM158, PITHD1, OR2T12, FREM2, REEP6, PCSK4, KLHL32, EMID1, MYL12A, IGFBP6, C3AR1, SMPD4, PRKACA, MZT2B, MAP3K10, SLC43A2, EMP1, CADPS, MCIDAS, COL18A1,
C1RL, SH2D3A, KPNA6, GRHL3, GHITM, ZNF277, STAR, SETDB2, RBMS3, POU2F2, GCNT1, DOCK4, CAPN12, CAB39L, TMEM119, MPI, ZFYVE19, XRRA1, SPCS2, RAB7A, DOK4, DNMT1, DNAJC17, TRIM45, TMEM43,
PDE8A, MACIR, H6PD, CHCHD4, ATG7, PRCP, LMNTD1, KIFC3, DDIAS, WDR73, TIGD6, THAP12, HMGXB3, GVQW3, DIP2B, SSTR3, HAPLN4, ENTPD4, DMPK, CROCC, CENPA, ATXN1, SRP14, METTL27, E2F1,
BBLN, VPS52, RPS18, RPL10, ALDH7A1, TPST2, FURIN, CYGB, ZNHIT1, VASH2, PLOD3, B3GNT3, SHFL, NMUR1, IFI30, FBXO21, BRD2, AGAP2, PYROXD2, JRK, GDF15, ASXL2, TMPRSS9, SVBP, PDE7B
